Relations of Homo sapiens CDRT15L2 in curated interaction databases, through Pathway Commons

CDRT15L2 interacts with CDRT15 (IntAct/BioGRID) [PMID 26186194, 28514442, 33961781].